Organism: Homo sapiens
Source: Harmonizome dataset PFOCR Pathway Figure Associations 2024
Set type: pathway
Association: protein-pathway associations extracted from figures in published literature
Measurement: association by literature curation

Genes (8):
CDC42, PPM1D, HBP1, NARF, MYCN, DUSP2, ADAMTS18, IFI30

Gene set: PMC3117645__F9
The miR-29 regulatory network in Zmpste24-/- progeroid mice (Pathway Figure Optical Character Recognition, )
Study: PMC3117645
Link: https://pfocr.wikipathways.org/figures/PMC3117645__F9.html
